CP0
Caenorhabditis elegans, Alliance of Genome Resources curated wild-type expression

Male specific cell in ventral cord, not reconstructed

Identifier: WBbt:0004903
Parent terms: is a CP neuron

Genes expressed here (2):
- pag-3 (Zinc finger protein GFI1 homolog pag-3): (Nematoda Life Stage, immunohistochemistry) PMID:11923211
- tph-1 (Biopterin-dependent aromatic amino acid hydroxylase family profile domain-containing protein): (Nematoda Life Stage, in situ reporter) PMID:33378642
